Organism: Homo sapiens
Source: ChEA3 tissue library, muscle
Content: genes co-expressed with the factor in samples of this tissue

Co-expressed genes (300):
TCF23, P2RX5-TAX1BP3, GABPB2, ZBTB25, SLC52A1, RP1-76C18.1, BCAS3, ABCC9, MLANA, NCMAP, SLC35E3, RP11-58E21.1, RPS6KA5, YWHAQP5, RP11-111M22.2, HCAR1, HYKK, ZNF774, CCL22, RP11-551L14.4, ZNF383, UPB1, RP1L1, ZNF793, PEX26,
ACOT11, CATSPERG, RP11-9J18.1, MYO15A, SLC60A2, GOLGA8R, HINFP, CHST12, MTO1, LRRTM4, ZNF506, RP11-231P20.2, ZNF546, ZC3H12D, ZNF527, SPN, RP11-307A17.2, PLEKHD1, CEACAM22P, SH2D3A, TMEM236, ZNF70, MAPKAPK5, FUT1, SNX29P2,
SSTR2, TTC7B, GFI1B, SHPRH, PCDHGA8, AL354822.1, CLN3, CA5A, ZNF445, SLC14A2, PLPP2, NRDE2, ZNF843, C15orf40, CATSPER2, TMEM192, LRRC57, ZNF674, CTCFL, ZNF713, OR7D2, ZNF891, AKR1B15, RP11-386I23.1, ZNF844,
IKZF3, PCDHGA6, SPIB, CASP10, HECW1, ACSL6, GPLD1, BCL2L14, PXMP4, MCF2L2, RASEF, CAPS, DLEU1, RP11-455G16.1, ZNF169, TAF8, ATP1A4, KIR3DX1, CIITA, SLC27A5, ZNF554, NFX1, AP3B2, AC008072.1, SLC5A5,
DGKG, CYP3A5, SLC25A16, IL12RB1, ACTR3B, XPNPEP3, RP11-568K15.1, DDX50P1, ANKLE1, SFXN5, ZNF440, AC110926.4, METTL2B, RDH16, SLC37A2, PSMG4, RBM28, ATP9B, ARSG, EFCAB3, ZNF429, ERVW-1, SPATA31G1, ZNF26, CMSS1,
PINLYP, FAM221A, RP11-169L17.3, ZNF7, TSLIG3C, ACBD7, KCNB1, DHODH, ZNF280D, PDE6A, C2orf81, SPP2, ABHD1, ZNF549, C2orf92, OLA1P3, MACROD2, HAP1, ARL17B, ZNF814, GRM6, C4BPB, LAT2, ZNF101, GPR37L1,
CA6, INPP5B, PTH2R, NANOG, PPP5D1P, ZBTB8B, ZNF250, LINC02210, RP11-10O17.1, RPAP2, BX004987.1, RP11-124L9.2, TPH2, IDO2, CYB5R5, FAM47E, NPFFR1, DPH6, KIF6, RP11-74M13.4, RP11-1016B18.1, PROM2, MARVELD3, WDR97, ZNF431,
HERC2P9, LPO, MTPAP, SLC25A45, CCDC125, SFXN2, VPS53, NOPCHAP1, RP11-124L9.1, MPV17L, FBXL18, LRIG2, FAM228B, COL28A1, CCDC30, ACSF3, HYPK, C12orf60, RP11-1023L17.2, SLA2, C5AR2, ZNF283, RP11-730A19.5, RILPL2, FMO5,
INO80C, ZNF347, RP11-47I22.4, NIBAN3, ZNF791, ZNF493, LRCH3, CYP1A2, SIGLEC8, PDZD7, PKD1L2, WDR93, TSPAN10, SCART1, FAM227A, CTD-2554C21.2, ITGAD, WDR31, NOL9, SCAI, ZNF562, TMEM213, ZFP14, DNAH3, SLFN12L,
RP11-15J10.8, MROH7, FRK, RNFT2, TMEM116, NEDD4, ICE2, RPS6KL1, ADAMTSL3, WNT9B, LRRC74B, TPRXL, ZNF471, LY9, RP11-536C10.3, CYP4F8, TMC2, NWD1, C12orf76, AL023806.1, SLC26A8, ZNF385C, PNLIPRP1, FAM106A, CASP14,
SIDT1, MED9, ZNF264, AC004076.7, F2RL3, FGD5P1, CCDC198, LA16C-431H6.6, ZFYVE26, ESR2, FBXL20, FGGY, LDLRAD1, HELB, GLB1L3, LAIR1, RP11-624J6.2, GSTO2, KLF8, GPALPP1, SZT2, RNF125, RP11-454F8.2, DISP2, TOGARAM2,
KIAA1328, UNC80, ZC3H6, MTCO1P25, ANXA13, ACAP1, FYB2, CAPS2, SMYD4, RP11-339B9.1, IL40, LINC02898, ZNF382, GTF2IRD2, RP11-286N22.8, DPY19L2P2, AC024560.3, CFAP74, PIAS2, WDR7, ZNF670-ZNF695, GALR1, WDPCP, FAM241A, FUT2

Transcription factor: MSANTD1 (Myb/SANT DNA binding domain containing 1)
